# leukocyte adhesion deficiency 3

Organism: Xenopus laevis
Source: Alliance of Genome Resources disease annotations
Evidence codes: IEA electronic annotation

A leukocyte adhesion deficiency that is characterized by a defect in beta integrins 1, 2, and 3; which impairs the integrin activation cascade and has material basis in mutation in FERMT3 gene on chromosome 11q12.

Associated genes (1):
- fermt3.L (FERM domain containing kindlin 3 L homeolog): implicated via orthology, IEA based on FERMT3 (Hsa)

Identifier: DOID:0110912
Synonyms: IADD; integrin activation deficiency disease; LAD1V; LAD1 variant; LAD3; leukocyte adhesion deficiency 1 variant
Parent terms: is a leukocyte adhesion deficiency
